hsa-miR-552
Homo sapiens, Harmonizome dataset TargetScan Predicted Conserved microRNA Targets

microRNA 552. microRNAs (miRNAs) are short (20-24 nt) non-coding RNAs that are involved in post-transcriptional regulation of gene expression in multicellular organisms by affecting both the stability and translation of mRNAs. miRNAs are transcribed by RNA polymerase II as part of capped and polyadenylated primary transcripts (pri-miRNAs) that can be either protein-coding or non-coding. The primary transcript is cleaved by the Drosha ribonuclease III enzyme to produce an approximately 70-nt stem-loop precursor miRNA (pre-miRNA), which is further cleaved by the cytoplasmic Dicer ribonuclease to generate the mature miRNA and antisense miRNA star (miRNA*) products. The mature miRNA is incorporated into a RNA-induced silencing complex (RISC), which recognizes target mRNAs through imperfect base pairing with the miRNA and most commonly results in translational inhibition or destabilization of the target mRNA. The RefSeq represents the predicted microRNA stem-loop. [provided by RefSeq, Sep 2009] (NCBI Entrez Gene Database, 693137)

Link: http://www.targetscan.org/cgi-bin/targetscan/vert_70/targetscan.cgi?mirg=hsa-miR-552
Set type: microRNA
Association: target gene-microRNA associations predicted using conserved miRNA seed sequences
Measurement: association by computational motif search

Genes (227):
DGKI, NRG1, HMX2, CARMIL1, DNAJA4, ZBTB14, KCTD1, SGK1, CBL, GANAB, TOE1, IRX5, NSG2, WDR7, NF1, LRRC8C, PLPP1, NLK, BNC2, VLDLR, TTC39A, NPTN, SMG5, MBD2, FSCN3,
ZNF345, AMOTL1, DOCK8-AS1, CHFR, FAP, NEXMIF, API5, BCL11A, BASP1, TEK, STAG1, PIAS4, CCDC178, PLXNA2, CELF6, MAN1A2, FBXL3, MAPK10, PPEF2, NDUFA6, CAST, PDE5A, SMAD3, SLC30A8, PURB,
RTL3, YY1, DCC, NUP153, FYCO1, RAP2C, ATAD2B, BORCS6, SBF2, RNF208, PTPA, FBXO21, GNG12, ENC1, NOL4L, INPP5B, FAXC, FAM222B, UBE2R2, MTTP, SUB1, EHD1, MN1, CNOT6L, MAF1,
GPD1L, MAVS, LRRC8E, AMIGO1, TAOK1, SNRK, TMCC3, ELOC, RIC3, IGSF3, NOVA1, LDLRAD4, STRN3, NEUROG2, EFR3A, TBX19, SHANK3, ZMIZ1, CRKL, DEPDC5, SFRP2, RAB4B, UBE2L3, PPP1R8, ACVR2B,
EIF2B3, ZNF430, CLDN22, KHDRBS2, TTC39C, EN1, ZSWIM5, LASP1, BIRC6, ERG, PCDH8, DNAJC14, PTGFR, OTULIN, DHDDS, LMX1B, RAPGEF2, AJAP1, UBE2G1, DKK1, ZNF275, ATF7, ZNF704, TOP1, MSL1,
H1-0, KRT75, RB1CC1, GNAT1, LRRTM3, TASOR, FBXO33, PHRF1, SUSD6, SPOCK2, ARHGEF3, MYO10, CABP7, AKIRIN2, HNRNPUL2, TLK2, IGF2BP2, CCDC93, CAMTA1, C11orf16, IREB2, RALBP1, SPRY3, BACH2, ZC3H11A,
DHCR24, UBE2E1, FBXL20, MBD6, SNAI1, KCNC4, VANGL1, FLRT1, GRSF1, KCNAB1, LRRC4, NUFIP2, FGFR3, HAPLN4, SMAD2, NDST1, MBNL1, PACSIN1, GCSAM, ZNF770, FBXO28, SUPT16H, ATP2B2, RTKN2, ST8SIA2,
TNRC18, HS2ST1, GNAL, ANKRD52, BTBD9, TMEM150A, UBL3, RAB14, IGLON5, PDE7B, ASXL1, RAP2B, LGALS8, CCDC6, MTDH, GAS1, ATP11A, CCM2L, SRSF1, MPRIP, RAB5B, PNPLA2, AEBP2, RUNX1T1, GATC,
PRRC2B, SOX9, ZDHHC9, KPNA1, DIO3, PDE4D, FOXP2, SPTBN1, LSM8, PURA, BMF, SNTB2, ESS2, CACNG7, SYT2, TNRC6C, GNL1, KIAA0930, IFNLR1, HIF1AN, ZNRF3, SAP30L, SOX12, FOXP4, NPTX1,
XYLT1, SLC6A6
